Deafness autosomal dominant nonsyndromic sensorineural 22
Homo sapiens, Enrichr library Rare Diseases AutoRIF ARCHS4 Predictions

Set type: genes associated with a disease
Resource: https://amp.pharm.mssm.edu/geneshot/

Genes (200):
FMNL2, PTPRF, IVL, DOCK1, CTNNB1, LAMB2, TEAD2, EPHB4, LAMB1, ITGA2, FERMT1, WFDC5, AHNAK2, CERS3, MID1, IRF6, GLI3, PGLYRP3, TJP1, ADGRF4, JUP, FKBP10, LGR4, GRHL3, TUSC3,
PTPN13, SMARCA1, CCDC8, SERPINB5, GANAB, CELSR2, LAMA5, CUL7, PTK7, AFF4, FRAS1, TRIM29, EXT2, CNOT12, CD276, GPR87, EFNB2, CDC42BPB, PTGFRN, ZNF664, COL4A6, S100A7, PTHLH, CHPF, ANXA8L1,
DLG5, ALOX12B, GJB5, UBA1, GPC1, PCDH7, COL4A5, SEPTIN10, SACK1B, CWH43, SDK2, MYO1B, KRT6A, KRT14, NXN, BNC1, TGM1, DHCR7, TP63, ZFYVE9, CDH3, MDK, EPS8L2, EPN3, KRT17,
COL2A1, S100A7A, CDH2, FGFR2, PPL, MYH10, OBSL1, EFNB1, FZD6, DENND2B, RTKN, CTC-518B2.8, YAP1, DDR1, FGFBP1, GPC3, PLXNB2, CTNNA1, DAG1, GJB3, MMP15, SERPINH1, LAMC1, DSG3, CLCA2,
LAMC2, ATRN, SPRR1B, NHSL3, CMTM4, CELSR1, PLXNA1, PKP1, PRRC2B, DSG2, COL18A1, TNS4, JPT2, PTPRM, SFN, FAT2, TNFRSF21, TMEM63B, ADGRL2, CDSN, SMO, RRBP1, GJB6, NFE2L1, AMOTL1,
SACK1G, CANX, NYNRIN, SLC12A4, SEMA3F, PNLIPRP3, TANC1, SERPINB13, AJUBA, KLK5, LYPD3, CDH1, TEAD3, TJP2, TPBG, ESRP2, CTNND1, NOMO1, ABCA12, DSC2, WLS, GTF3C1, PLXNB1, IL36RN, PXDN,
NDST1, EPHA2, MEGF8, PTPRK, LAMA3, CEP170B, PKP3, ARSI, NECTIN1, KRT5, PTPRS, RAD23B, DSP, ADCY6, SDC1, TENM3, DSC3, KRT16, C1orf116, FLNB, DAB2IP, DUOXA1, SERINC2, COL17A1, NEO1,
ANXA8, ITGB6, CDON, AFDN, HDLBP, ASAP3, APP, BCAM, GPR107, SACK1H, KRT75, IGSF3, KRT6B, PDIA4, LAD1, IRS1, NCKAP1, JAG2, SLC39A7, ACACA, KCTD11, KRT6C, MPDZ, SNX33, PERP
